NONHSAG009542
Homo sapiens, miEAA, NPInter mature

microRNAs (4):
hsa-miR-431-5p, hsa-miR-18a-3p, hsa-miR-18b-5p, hsa-miR-4735-5p
